microRNA set: UDP-galactose transmembrane transporter activity (GO:0005459)
Species: Mus musculus
Database: miEAA, GO Annotations indirect mature

microRNAs (6):
- mmu-miR-338-5p
- mmu-miR-381-3p
- mmu-miR-434-3p
- mmu-miR-466l-3p
- mmu-miR-539-3p
- mmu-miR-669f-3p
